Organism: Danio rerio
Source: FishEnrichr library GO Biological Process GeneRIF Predicted zscore
Set type: genes predicted for the term from their co-expression with genes already linked to it

Genes (93):
abrab, acvrl1, amh, apln, asic1a, atf6, avpr1ab, barx1, bcl2a, bcl2l10, crb3a, creb3l2, crispld2, csrp1a, cxcl18b, dlx1a, dlx2a, dpt, draxina, ednraa, egfra, egr1, ext2, fbxo5, fgfrl1b,
flna, fosab, fosl2, foxc1b, gadd45ba, galr2b, gata1a, gdnfa, gfi1b, gna13a, grem2b, hapln1a, hes1, hey1, il4r.1, jag1b, jdp2b, kank3, kif7, klf2a, klf4, ldb2a, lepa, lrp5, ly86,
lzts2a, med12, mespaa, mical2b, msna, mtf1, mthfd1a, mul2, musk, myh11a, myod1, nkx2-5, npas4l, nphs1, nr2f1b, nr5a1a, ntn1a, opa1, ostn, pdgfrb, ppp3ca, robo4, scube1, sdc4, six1b,
smad3a, smad7, socs3a, spns2, spry4, srgap2, tcf21, tfpi2, tgfb1a, tmem41b, tshz3b, twsg1a, vegfd, wt1a, wt1b, xbp1, zbtb33, znf385c

Gene set: endothelial cell differentiation (GO:0045446)
